Transcription factor: HMO1 (Hmo1p)
Species: Saccharomyces cerevisiae
Database: TFLink, small-scale evidence

Targets (1):
- FLO11 (Flo11p): Identification by mass spectrometry [Yeastract]; PMID 23388641, 24170807
